rostral subdivision of paraventricular nucleus
Homo sapiens, Harmonizome dataset Allen Brain Atlas Prenatal Human Brain Tissue Gene Expression Profiles

Set type: tissue
Association: gene-tissue associations by differential expression of gene across tissues
Measurement: gene expression by microarray

High expression (1642):
CHRNA9, TREH, CASP12, PAEP, PRSS48, CD274, CD3G, HLA-DQB2, ARHGAP8, LRRC37A16P, YEATS2, NOP14-AS1, ZSCAN5B, L1CAM, FOXH1, COLGALT1, IDUA, LOC399900, SIDT2, LILRP2, MAPRE2, CLYBL, KCTD2, LOC100128398, PBOV1,
LEKR1, RASA3, ZNF778, CCNL2, EXTL3, DOLPP1, SULT2B1, CCDC61, APOLD1, ZFHX2, TMEM82, LINC00942, OR5H6, NLGN3, RAPGEF1, OR9G9, AADACL3, FAM47B, SPRYD3, PROCA1, SLC13A1, STAP1, ESYT3, MCUB, RAB30,
IFI27, RUFY3, SERPINA1, SFTPB, PSORS1C1, ZNF655, SI, HHIPL1, TTTY15, TMEM266, COPS6, PCYT1B, FTHL17, PCDHB6, FSTL4, ZNF202, OTUD5, DORIP1, GLP2R, FAM209A, RPL32P3, MAPK8IP1, GLT1D1, TAT, RREB1,
SIGLEC9, L1TD1, RNF44, TMEM86A, LOC644135, B3GALT6, TRAM2, HECW1, HTR3B, KRT86, RAD23B, TXNDC16, IZUMO1, MRPS31, ANKRD20A8P, FAAP24, BMP4, RRAD, MEG3, DPYS, TNFSF8, B3GALT4, VMAC, SETDB2, LUZP4,
TPSG1, PAX9, SULT1A2, TXNDC2, ZBTB37, PRRG3, SUDS3, SDC3, RAB9B, PLIN4, NPPC, OR10A6, GBX2, FLJ38576, LOC100128979, RS1, ABCB4, PFKFB3, PSMB2, PTPRN2, FAR1, SYCE1L, DGKE, LINC01549, GOLGA3,
KCNK13, KCNK17, HOOK2, ANKRD20A13P, E2F4, PELI3, HGS, ZC3H11D, RNF17, FBP2, XYLB, CABS1, TNFSF12, GYG2, CCIN, GNG8, CELF6, SORCS2, SYPL2, USP35, NAA10, IL17RD, OR4K1, B3GNT3, RNF187,
NFXL1, CISD2, MEF2A, LOC284837, RFTN1, ZBTB9, CCDC136, NTM, MSRB2, DEFA5, TAB3, URB1, VSX1, SHOX2, GNMT, ANKRD20A12P, EPB41L4B, EYA3, FAM209B, HOXB-AS3, GLB1L3, MESP2, SYNPO2, RANBP10, SIAE,
KRT83, ATP6V1A, FAM151A, ZNF391, SYT15, WNT3, SYT5, SLC26A11, NPAP1, POU2F1, ISM1, TCP11, MCTP2, FAM120A2P, FHIT, C5orf24, LURAP1, UBXN11, TADA2A, KLHL42, RILPL1, CEACAM4, ILDR2, MME, CTAGE1,
FGF17, KRT3, KCNH4, HCG18, BCL9, CCDC17, AQP4-AS1, CCDC192, ZSCAN20, C1orf21, LINC01588, ANKRD31, SEPTIN6, RGS7, RNF103, TMEM207, CLEC10A, OAZ3, GALR1, FBXO48, FOXD4L3, TRIO, UNC5C, STAG3, SH3TC1,
SLC25A41, REEP2, GID4, XAGE2, TMEM235, ZPLD1, DICER1-AS1, MANSC4, GTF2H5, MNMIP1, APOBEC2, PAPPA, TMEM215, LAMB3, ZDHHC8, DUOXA2, ZIC2, NOS1, ZMAT4, CDHR2, NUDT8, ZNF335, UBFD1, SCARF1, CMTR2,
NFE2L3, ATG16L2, CCDC40, CD244, BTBD2, AGMO, KLLN, RIPPLY1, TSPAN16, GPRIN2, CADM4, CD247, PPP3R2, IQSEC3P3, OR8D4, DRD2, FAM201B, CALB2, MYO15A, CLDN1, PELP1, TRPM6, NLRC3, AQP7, SPAG7,
PNMA8A, RB1, EVI2B, LOC100294362, NPRL3, SLC24A1, BHLHE41, WASH2P, CPT1B, DNAH5, ASZ1, PROK1, APOL5, DEFB4A, ZBTB44, TARP, ENGASE, GRB10, LOC388692, DYTN, NUPR2, ORM1, PIGW, PRR15, PABPC5,
ADAM30, LYG2, TRIML2, HOXA7, COXFA4L3, KCTD13, RMI1, LMNTD2, CCDC6, GRPEL2, CD19, ROPN1L, CCDC73, KCNMB2, GAFA1, PLEKHA6, MPEG1, TAAR8, PXT1, WFDC3, C2CD5, ARHGAP6, PLXNC1, NOL4L, MYCBPAP,
WNT9A, PRR22, TRAPPC2L, FAM182B, CRACR2B, KRT6C, STARD10, UTS2B, DNAL1, CCDC190, JAZF1, HTRA4, RHOBTB1, FAM167A, GABRG3, NMB, DOT1L, NPY6RP, ATP5IF1, LINC02873, ITPKC, NDRG4, NAP1L6P, CADM1, C10orf67,
HEYL, NLRP2, ASH1L-AS1, FGF23, TMEM40, PITX3, OR8U3, NUB1, CIB4, SPATA4, FAM216A, UBAC1, FLJ45513, LCLAT1, MRC2, SAMD4B, FAM3B, HPR, CREB3L3, NAALAD2, FLCN, BTBD8, SOX15, CSNK1G2, OLIG3,
CYTH1, HTT, ARID5B, MB, CAPS2, CERKL, SHC2, NRAP, LOC728637, ENAH, CD5L, DMRTC2, TMPRSS2, QTGAL, CFAP299, CCDC93, RAPGEF3, C1orf116, ZDHHC1, MSX2P1, ATP12A, CACNA1E, MEIOB, FLJ32790, CLCNKB,
CTF1, SLC5A2, SPATA31F3, ARGLU1, ZNF30, MYH11, VPS13B, LOC100128922, FBXL16, PLK5, PRR19, CHPF, FAM225B, FCGR1A, ETS2, C19orf12, CALCOCO1, SSH3, CIMAP1B, USP17L25, PDGFA, SLC25A21, CSN1S2AP, ASCL4, TMEM132D,
NAGS, PLPP2, IFT122, ZNF527, DLEC1, CACNA2D4, MMP9, DLL4, FKBP6, SCGB2A1, CIMIP1, DUOX1, RAI1, FER1L4, NLRP12, BRINP1, ATXN7L3, TNFAIP3, GCNA, SLITRK6, AVL9, MID2, PEBP4, TLL2, LOC100129935,
TAAR6, HGD, KCNA6, FAM194C, RAB3C, ZFP90, CYP4F35P, LOC100131564, ADAR, SPAG8, SF3B4, TSHZ2, DMD, BCORP1, PLAAT3, COX11, LINC01114, CTAGE4, TCF7L2, BACE2, POU5F2, VPS41, ZBTB24, SLCO4A1, MBP,
ABCA13, NUDT17, TKTL2, MOGAT1, ANO3, PDIK1L, CHRD, TRAPPC6B, CLPB, METTL2A, C4orf33, ZKSCAN4, NALCN, LYRM9, MPHOSPH8, KRT15, RIMS2, LSMEM1, ATP13A5, PIK3R3, CFAP45, LOC100272217, TMEM190, LINC00310, TTR,
XK, CMTM1, TUFT1, LOC646626, ELK4, FAM86DP, TRAPPC3L, RGS9, MINDY4, MYOZ2, DNAJB8, ZNF664, OR2D2, INSC, CDH16, ZBP1, MAGEC3, CUEDC1, BICD2, SRD5A1, OR4K2, GUCY2GP, ARHGEF16, DR1, LINC00324,
KLHL40, PSTPIP1, PLB1, MKNK1, CGB5, VCX3A, FAM131C, HSD3B7, LINC01120, VPS52, ANKRD20A9P, RPGRIP1L, CROCCP2, SUMO3, GNRHR, C1orf53, DIS3L, SYT16, SEC61A1, BFSP1, FAM216B, F7, MAGEA9, QTRT2, PAPSS2,
SCX, OSMR, TMCC3, NMS, ULK2, LOC100130700, ZIC5, SLPI, FBXO47, UNCX, LEP, APAF1, C11orf97, COL23A1, TCF19, CCDC198, SYCE3, ZNF445, TXNDC5, RHOQP3, SAMD15, MDGA1, ZIC4, TMEM41B, GCNT3,
LINC00896, ZBTB22, NSUN5, ZIC3, SNX8, NEBL, CA4, UBD, ATP10B, BTBD6, ANXA2R, CLEC16A, CDADC1, PADI2, PBRM1, DDHD2, CEP112, OR14C36, SPATA31H1, DHX33, C1orf141, KNCN, ZNF423, VCPIP1, ORAI2,
JMJD7-PLA2G4B, GYPE, PPP1R21, TMCC2, LINC00421, MRPL42P5, REX1BD, GARIN2, FAM228B, OR5AC2, TEX35, TIMD4, SCHIP1, LRRC20, MRPL37, WAS, LHFPL2, NAT8B, UBAP1L, TMUB1, SLCO1B1, CAPS, FLJ30679, ESRRB, LOC256374,
NAIF1, PEG3, ADAMTSL1, LOC199882, GABRB1, NSD1, KLK5, RGPD1, CDK14, ZNF770, LOC148709, MYOM1, TTPA, GIGYF1, GABRB2, TAF5L, TMEM272, RIIAD1, TMC5, CCDC24, STAB1, RAB11FIP4, FMR1NB, DYNLRB1, DSTYK,
JAKMIP3, NME8, COX19, HLA-DOA, CREG1, CALM3, TAF4B, PARN, PLA2G12A, YWHAE, TMEM144, PTPN6, PROKR2, C5orf22, DEFA3, TRAF1, CFAP276, WDR38, TGM6, ESYT1, POC5, BSPRY, NICOL1, FAM20B, C3orf52,
CHI3L2, IFT22, RINL, DNAH6, GPX5, USP20, ANKRD20A11P, FOXI2, RASEF, ADI1, CHST9, ANKRD20A5P, PILRB, PCNX2, ADAMTS16, NPC1, SUSD5, CTSG, CPNE4, LOC100130071, DPEP1, SUN5, LGALS16, SEZ6L2, CCDC183,
DIO3, FLT3LG, EFCAB5, TAP2, CGN, CFAP52, PPDPF, MECOM, EPHA1, ADARB1, AGMAT, MIPOL1, WDR7, TIGD3, PCDHA3, WNT2, TTC29, VIPR1, KIAA0825, ZNF764, IL20RB, ATG9B, ABCC8, DNAH12, FIBCD1,
MAPT-AS1, ADGRA1, VAMP8, CIT, VTCN1, METTL2B, MATN2, PPP1R12B, SFI1, B3GALT5-AS1, RIBC1, HOXA6, HLA-DQA1, LOC100128174, ABCG5, LRRC46, SLFN5, APLNR, C11orf24, CUL7, MEIG1, COL4A4, GABRA3, FAM81B, SSX3,
LINC02912, COL6A5, FOLR1, SYCE1, SLC39A10, LY6D, MSH3, SYCP2L, AMIGO3, DNAJC16, TATDN2, CTSA, JCAD, STEEP1, GPC5, EFCC1, MRPS10, ENPP6, HJV, TTLL5, LOC780529, NT5C2, ACER3, CAPZA1, QRFPR,
CD86, CFAP184, IKZF1, CRYBA2, PRX, NSG1, SMG7, PCDHB18P, MSMO1, DUSP22, CSTL1, MARCHF10, CASC3, DNAJC8, CPAP, OR5C1, AHI1, B9D1, C5AR1, ATRN, CLIP3, FKTN, DPPA4, CCDC69, CRYGC,
TP53I3, KLK10, CTAGE15, M1AP, ZNF362, SPON1, OR4M1, WWOX, SLC39A13, MAP3K6, BMPER, GSTA3, SYT10, ACYP1, FAM24B, CDH12, KIAA0232, DCTN4, TMEM229A, NHSL2, COL27A1, DNASE1, SLC20A2, ATPSCKMT, CGNL1,
URI1, PALM2AKAP2, WBP11, AIG1, NAA80, SMYD4, SYDE2, MAPK4, DCUN1D3, PRRG4, GDAP1, OR51M1, KRT18, INTS4P2, SERPINF1, FAM161A, ZPBP, DBF4B, TMC3, TPD52, NWD1, ELP6, DNAH14, CLC, MAK,
PRRT3, GNGT2, IGFBP6, LSM12, RUNX1-IT1, CEP70, BCL10, LILRA6, CCDC74A, GPLD1, ENOX2, STX17-AS1, SEC31B, TRIM68, SWSAP1, SAMD12, NUTM1, ACTR8, SPATA31D3, FAM43A, TMEM184B, CD1E, CIMIP2B, KCNK16, PPBPP1,
HLA-DQB1, MAN2A2, IKZF2, S100A6, DCLK2, LOC729732, BRCC3, TESPA1, SULT1A4, CD300LF, PRAME, OR12D3, ALB, KLK1, SLC25A23, RAB40AL, C22orf23, FAM178B, KIF5C, ASB2, DENND1B, CARF, CDKN1C, OPCML, CPZ,
PLEKHH1, FBXL15, AGBL2, ACTA1, ILRUN, CCDC81, DPY19L2P3, TP53INP2, ASMTL, AFDN, CLDN17, LYL1, NOG, DYNLRB2, TRPM8, TSPAN32, NBDY, MGC45800, RBKS, DNAJC30, RABAC1, CCL20, MATN3, KRT4, HACD1,
SLC35H1, TRIM7, TTC21A, SLC4A9, HEBP1, POLR2F, LCN15, MGAT4D, ZNF840P, BCL9L, TAMM41, RNF43, IL13, HMOX1, CFAP418, AVPI1, SCN9A, TNMD, CFAP141, OIT3, FCER2, MAFG, ANKDD1A, PIAS3, TMEM45B,
RSPH1, MESP1, ODAD3, GPRASP2, RFX2, PTGIR, NUDT2, IP6K2, TERF1, CIBAR2, PALD1, CACNA1B, DRC12, UGT2A3, XPA, SPAG17, ICAM5, ATP9B, SLC16A4, MLXIP, CFAP91, LHX9, GPR155, DHTKD1, ERC2,
CFAP144, RAVER1, IQCH, DCUN1D1, NOL3, GLO1, CAB39L, CAGE1, FAM13C, PABIR1, ASIC2, LOC339059, EPS8L1, NIPAL1, COXFA4L2, SPATS1, SLCO1B7, FOXA1, FAM204A, GZF1, ZNF683, DSCR8, LRFN5, TIE1, TBC1D23,
ADAMTS18, LOC644852, PLK3, PRRG2, DNM1, ALDH5A1, EHBP1, CFAP36, PKIA, STK32B, TGM3, CD83, IFRD2, SMPX, CD300A, SPAG6, NSD2, PDLIM7, ACSL5, RABGAP1L, KCNA4, EHD3, PPIP5K2, CCDC74B, ZNF823,
ZFP3, DCAF12, ACSM2B, KCTD4, CFAP210, HTR1D, NDST3, HOATZ, EIF4G2, TLNRD1, DGKD, CYTH3, CALY, ABCA4, IL17REL, DCAF5, CD200R1, SGCZ, SMARCA2, DOK4, PARD3, DENND1C, PSMA3-AS1, CMSS1, MYO9B,
CAPRIN2, ZC2HC1B, RNF144B, ZIC1, ZNF621, ABCA17P, PLPP7, GUCY1B1, CNTNAP2, ABCG1, CASR, PPP1R26, COL6A3, SIRPD, NSFP1, DYDC2, CHCHD6, DOCK3, CACNA1F, NEK7, IFNAR1, IL5, CDC27, COL4A1, AFAP1L2,
MPP2, TFAP2B, PTDSS2, FRMPD2, NTNG1, LINC01312, LOC388849, RD3, AIFM2, STARD7, GNB3, SLC14A2, RUBCNL, MAP3K19, SDR16C6P, WDR44, HLA-DOB, LRRC24, AK8, FIGNL2, LANCL3, DIPK1A, PER3, ARHGEF10, AFF2,
CFAP119, KITLG, GYS2, PRNP, LOC642441, TEKT3, ADGRE5, CCNP, KIF21A, SLC38A7, METTL8, PRR5, TMSB4Y, GLI4, XPNPEP2, AP1S3, CCNDBP1, DNAJC4, PCDHGA5, HDAC11, ZFP30, LRRC49, LNP1, TMEM232, OR4C16,
GVINP1, FBXL13, HLA-DQA2, KRT18P65, SH3BP4, CATIP, CETN2, PILRA, OR2T27, MAST1, ELFN1, FAR2, CLMN, CD27, C1QA, PSMG1, GPR68, DNAJC11, RP9, DPPA5, ALOXE3, TRIM42, ZP1, PITX2, NFE2L1,
ARMC2, GGTA1P, GDF3, KLHL12, C6orf118, LUZP2, ADGRG5, LARS2, OTX2, POMGNT2, TYRP1, CFHR1, SOCS2, KCNC1, UGT3A2, POMK, ZMIZ2, ZNF841, C1QTNF8, PDE6D, LINC01587, ATP8B4, EID2, OPTN, HSFY1,
OR1L6, FOXD4L4, ANKRD20A3P, CITED4, MSLNL, TMPRSS15, IFFO2, DTNBP1, IL15, LRRC73, AAK1, AP1G2, LY6H, ADCYAP1R1, MEDAG, ZNHIT1, FANK1, ZSWIM3, ZNF843, WNT16, ACOT9, MAGEB18, PLEKHA1, FLT3, SLC16A12,
LOC100131471, CGREF1, MRRF, AGAP1, PRUNE1, POF1B, HIPK4, WDR86-AS1, ABCA8, PPY, LOC400756, UGT2B15, CCDC196, TNNT3, ZNF524, CTCFL, GOLGA8EP, SPHAR, FOXO1, SVOPL, HFE, CPAMD8, IDE, CALML3, CC2D1A,
PRY2, TIRAP, RIPK3, UBE2E2, SCN4A, FAM78A, VEGFC, MRNIP, BOD1L1, SLAMF6, PDGFB, ZDHHC22, LRRC27, TMOD4, CD109, SUCLA2, NAT2, CLEC1B, FRAT1, PDE6A, SLC2A1, MORN5, SPINT3, ITGA9, NPFFR2,
PSME3, ZBED1, CD101, NMRK1, POMGNT1, DHRS2, OLA1, ALK, MYH7B, HAO1, ALMS1P1, CAVIN3, APOC2, SARDH, DNALI1, PRSS56, C3P1, NKD1, LINC02693, TMEM143, ZNF483, LINC03122, KLF12, ZNF474, ITM2B,
CFAP96, OR8I2, CFAP107, BHLHA15, LY86, TEX36-AS1, MORN1, ODAD4, RPRD1B, SAR1A, JAK3, NUP43, OASL, RHOU, SOX8, TMC8, IGSF9B, TBX1, EFHB, DKK2, MCTS1, GPA33, PLXNB1, ADIPOQ, HLA-DRA,
GLB1L, CNST, EXOSC2, PPFIA3, HLF, MRO, TMT1B, CDAN1, RET, GRAMD4, TEKT1, CCNB3, HEMGN, PPP1R3E, RSPO4, PLAC8L1, ACP5, VWC2L, CATSPER2, GTPBP6, NYAP1, RGS18, AFAP1, PLA2G10, ATP6V0E2-AS1,
LOC100288315, JHY, PGM5, GMCL2, SHOX, TMEM117, MYH6, SCIMP, ADA, RTN4R, KLF17P1, MATR3, NOS1AP, EML2, LRRC18, C8G, ADCY3, LEUTX, KDM8, SLC16A11, IGHMBP2, ERMN, ADAMTS20, KCTD11, ANKRD54,
OXR1, FAM229B, FHL2, LINC00207, MRPL48, PRSS54, AGBL5, MYO19, C6orf52, DUSP13B, ABLIM1, CHST12, RHEBL1, FBXL20, ATP7A, FLJ31715, PLEKHB1, LOC646050, PEAK1, XDH, VTI1A, FAM91A1, C12orf75, SLC38A8, JPX,
LINC01346, ARSD, CD96, SIPA1L3, EIF4G3, IQSEC1, DNAH2, GPR137C, ZFP42, HERC2P4, LOC392145, LBP, CHKB, YAF2, IL17RA, SUGT1P3, IL22RA1, UBE4B, ATP6V0A1, ZNF592, NR2C2, LY6K, USP9Y, KCNS2, GNG13,
MVB12B, PLEKHA7, DYNLT2B, SPMIP6, DNAI7, MAST2, UGT2B10, RRAGB, BEST1, SLC25A15, PPM1N, SRPRB, EFHC2, TRPV4, MMP13, TBC1D3F, TMIGD1, DDRGK1, OR52H1, PCAT4, MTMR8, STK32A, KCNIP4, GABRA4, RILP,
AARSD1, ARL4C, HSD17B1, PAX8-AS1, RNF220, KCNE3, CDK10, TENM3, SLC16A3, CCDC144NL, LOC154761, RTL3, PDCL2, CCDC159, MRTO4, MIR600HG, LOC100128416, OR6K3, ACTL7B, ZBBX, NAMPT, MEGF6, ZAN, RAB3A, CCDC34,
MUC17, PLAAT2, LRP2, PEDS1, LOC339803, LPAR3, GSR, SEZ6L, CDNF, TMEM26, BRDT, GRHL3, EIF2AK2, ANKRD22, PRG2, SPDYA, ARPC3, COX6B2, OTUB2, FGF10, LETM2, ABHD5, KAZN, FOLR3, ZNF541,
MIR663AHG, MYBPC2, TMED4, ANXA8, AFP, FHIP2A, ZNF576, NME5, DMTF1, LOC100132261, IGFBP5, POSTN, ZNF473CR, ATF7IP2, HECTD3, AMER2, C14orf119, OSCP1, DHX36, NPTXR, FAM170A, TCAM1P, OR7D2, PNMA8B, BRMS1L,
POLE3, FLJ11292, LOC100128288, TMPRSS7, NTRK1, FASN, TMEM236, GHR, LYLDT1, BIK, ERVW-1, BLCAP, FZD10, RAB22A, AURKC, FRMD3, KCNB1, FGF5, MARVELD3, L3MBTL3, LILRB2, SDC1, SFXN1, NCOR2, MPV17L,
LINC02716, LAMC2, LHFPL3, ZNF785, MRPL27, CRYGS, ZNF569, KLK4, TPRG1, SPA17, RADIL, FOXD4, UNC5B, KCNK7, NPLOC4, EVX2, MRS2, OR3A2, RECK, ING2, MANSC1, LTK, CFAP53, ID4, DNAJA3,
ANAPC1P1, MFAP3L, ANKFN1, CEP170P1, TBX6, GK2, MNDA, OSM, TUBB1, MYH7, AMDHD1, ANKRD33B, PNMA5, DMXL2, DRC1, ZSCAN21, LINC00668, ALKBH8, PPIG, DUSP18, TIPE1, KCNJ16, SPEF2, PRMT2IP, TTN,
BPI, MYRIP, BHMT, LINC00670, ETS1, PLA2R1, POLR1G, CALHM5, DKK4, KCNJ5-AS1, WDR49, IQUB, SOD2, DHRS11, TCF21, NOXA1, SLC35E1, PRR27, EIF2AK4, SQOR, CIMAP3, COA7, YJU2B, DPY19L1P1, FAM9B,
ATP13A4, ZNF436-AS1, CA10, LAMTOR4, NFKBIZ, EGFLAM, GNA14, TASL, TMX4, SLC5A3, SPSB2, PRELID2, SLC17A6, CHRM3, NDUFB2-AS1, RRP12, LRP2BP, MAGEC2, S100A12, SSU72P1, DDX59, RNF152, COMMD1, CHRNA10, LCE1D,
CARD19, MMACHC, SMTNL2, PTPN3, LAMC3, LOC344593, OR10Q1, PPP2R2C, ACSL4, TIGD4, PYGO2, FBXO16, LOC100288860, PNPT1, MPP3, EREG, BRD2
